Organism: Homo sapiens
Source: Gene Ontology annotations
Aspect: biological process
Evidence codes: IBA biological aspect of ancestor; IDA direct assay; IEA electronic annotation; IMP mutant phenotype; ISS sequence or structural similarity; NAS non-traceable author statement; TAS traceable author statement

Genes annotated directly (32):
- MAP3K20 (mitogen-activated protein kinase kinase kinase 20): acts upstream of positive effect, IDA PMID:35857590
- NAIP (NLR family apoptosis inhibitory protein): involved in, NAS PMID:26121197; IBA
- GSDMB (gasdermin B): involved in, IDA PMID:32299851; IDA PMID:36157507; IDA PMID:36899106; IDA PMID:36991122; 2 more
- APIP (APAF1 interacting protein): involved in, IMP PMID:24367089
- GSDME (gasdermin E): involved in, IDA PMID:28459430; IDA PMID:31953257; IDA PMID:32188940; IDA PMID:33852854; 2 more
- MEFV (MEFV innate immunity regulator, pyrin): involved in, NAS PMID:29196474
- PYCARD (PYD and CARD domain containing): involved in, NAS PMID:19158676; NAS PMID:26121197; NAS PMID:26611636; NAS PMID:29196474
- CASP6 (caspase 6): involved in, IDA PMID:32298652; IEA
- GSDMD (gasdermin D): involved in, IDA PMID:28392147; IDA PMID:30361383; IDA PMID:32109412; IDA PMID:33883744; 4 more
- GZMB (granzyme B): involved in, IDA PMID:32188940; TAS
- NLRP1 (NLR family pyrin domain containing 1): involved in, NAS PMID:26611636; IDA PMID:33093214; IDA PMID:33731929
- NLRP6 (NLR family pyrin domain containing 6): involved in, IEA
- CASP8 (caspase 8): involved in, ISS; IEA
- TREM2 (triggering receptor expressed on myeloid cells 2): acts upstream of or within negative effect, ISS (occurs in cornea; part of defense response to Gram-negative bacterium; occurs in macrophage)
- CASP1 (caspase 1): involved in, NAS PMID:19158676; NAS PMID:26121197; NAS PMID:26599267; NAS PMID:26611636; 3 more
- GZMA (granzyme A): involved in, IDA PMID:32299851
- TRIM21 (tripartite motif containing 21): involved in, IDA PMID:36426955
- AIM2 (absent in melanoma 2): involved in, IDA PMID:19158675; IDA PMID:19158676; NAS PMID:19158676; IEA
- CASP4 (caspase 4): involved in, IDA PMID:31268602; IDA PMID:32109412; IDA PMID:34671164; IBA
- ELANE (elastase, neutrophil expressed): involved in, TAS
- CASP5 (caspase 5): involved in, IBA
- CASP3 (caspase 3): involved in, IDA PMID:36426955; IEA
- CASP12 (caspase 12 (gene/pseudogene)): involved in, IBA
- NLRP9 (NLR family pyrin domain containing 9): involved in, ISS
- NLRP3 (NLR family pyrin domain containing 3): involved in, NAS PMID:26611636
- DPP9 (dipeptidyl peptidase 9): acts upstream of negative effect, IDA PMID:33731929; IDA PMID:34019797
- GSDMC (gasdermin C): involved in, IDA PMID:32929201; IDA PMID:34012073; IBA
- DHX9 (DExH-box helicase 9): involved in, ISS
- NLRC4 (NLR family CARD domain containing 4): involved in, NAS PMID:26121197; ISS; IEA
- CARD8 (caspase recruitment domain family member 8): involved in, IDA PMID:32840892; IDA PMID:33542150; IDA PMID:34019797
- GSDMA (gasdermin A): involved in, IDA PMID:35110732; IDA PMID:35545676; IBA
- IFI27 (interferon alpha inducible protein 27): involved in, IDA PMID:36426955

Shown not to apply (1):
- GSDMB : involved in, IDA PMID:36899106; IDA PMID:36991122; IDA PMID:36991125

Complexes and other annotated entities (6):
- AIM2 inflammasome: involved in, NAS PMID:19158676
- Caspase-1 complex: involved in, NAS PMID:26599267
- NLRC4 inflammasome: involved in, NAS PMID:26121197
- NLRP1 inflammasome: involved in, NAS PMID:26611636
- NLRP3 inflammasome: involved in, NAS PMID:26611636
- Pyrin inflammasome: involved in, NAS PMID:29196474

Further genes annotated to more specific terms (1):
NINJ1

GO term: pyroptotic inflammatory response
A gasdermin-dependent inflammatory response that is associated with the generation of pyrogenic mediators such as IL-1beta and IL-18. Gasdermins are activated by caspase-1 or caspase-4/11, or by certain granzymes. In some, but not all cells, it can lead to pyroptotic programmed cell death.
Identifier: GO:0070269
Parent terms: is a inflammatory response
Child terms with annotated genes: pyroptotic cell death (5)
